mRNA methylation
Homo sapiens, Harmonizome dataset GO Biological Process Annotations 2023

The posttranscriptional addition of methyl groups to specific residues in an mRNA molecule. (Gene Ontology, GO_0080009)

Link: http://amigo.geneontology.org/amigo/term/GO_0080009
Set type: biological process
Association: gene-biological process associations from curated gene annotations
Measurement: association by literature curation

Genes (16):
- TRMT61A (tRNA methyltransferase 61A)
- METTL16 (methyltransferase 16, RNA N6-adenosine)
- METTL8 (methyltransferase 8, tRNA N3-cytidine)
- TRMT10C (tRNA methyltransferase 10C, mitochondrial RNase P subunit)
- TRMT6 (tRNA methyltransferase 6 non-catalytic subunit)
- PCIF1 (phosphorylated CTD interacting factor 1)
- METTL14 (methyltransferase 14, N6-adenosine-methyltransferase non-catalytic subunit)
- WTAP (WT1 associated protein)
- VIRMA (vir like m6A methyltransferase associated)
- METTL4 (methyltransferase 4, N6-adenosine)
- NSUN2 (NOP2/Sun RNA methyltransferase 2)
- CMTR1 (cap methyltransferase 1)
- METTL3 (methyltransferase 3, N6-adenosine-methyltransferase complex catalytic subunit)
- TRMT61B (tRNA methyltransferase 61B)
- ZC3H13 (zinc finger CCCH-type containing 13)
- CBLL1 (Cbl proto-oncogene like 1)
